Gene list: Dementia familial Danish
Species: Homo sapiens
Database: Enrichr library Rare Diseases GeneRIF ARCHS4 Predictions
Set type: genes associated with a disease
Resource: https://www.ncbi.nlm.nih.gov/gene/about-generif

Genes (200):
LRRC25, ADAM8, GCA, PICALM, WDFY3, EHBP1L1, FCGR1BP, ZSWIM8, AP5B1, EFHD2, WDTC1, CR1, LMTK1, ADGRE5, MXD1, CTSS, PSAP, SECTM1, SUN2, TFE3, ADGRE3, MTMR10, DYSF, SIRPB2, PADI2,
PROK2, NIBAN1, HLA-E, TLR8, KCNE3, C5AR1, TECPR2, SLC12A9, CD300LB, NLRP1, CXCR2, CPPED1, ZDHHC18, VASP, THEMIS2, MINK1, FGL2, MNDA, TNK2, CD14, PLEKHM2, FPR1, RALGDS, FCGR3A, IDS,
CYBB, CCR1, WBP2, ABTB1, ARRB2, TLR6, CCR3, ITGAM, RASGRP4, SIRPA, GAA, TEP1, FAM168A, ARAP1, SLC45A4, PTAFR, PPP3R1, ITPK1, FCGR3B, LILRB2, SIRPB1, TRANK1, OGFRL1, NFAM1, CLEC7A,
TLR4, CXCR1, TNFRSF1A, NPL, ADGRE2, ARL8A, CEACAM3, CYP4F3, TMEM154, PRKCD, GDI1, DNAJB2, FFAR2, PHC2, SIGLEC9, RAB5B, GLT1D1, MEFV, FPR2, TREM1, NDFIP1, MEGF9, MGAT1, TREML4, CYTH4,
CHST15, FCGRT, HK3, HCK, SLC11A1, IL17RA, AOAH, ITM2B, IQSEC1, KIAA0513, VSIR, FGR, ARHGAP26, ATP6V1B2, ITGAX, IGF2R, TOM1, SBNO2, STAT6, OSCAR, NCF1B, CSF2RB, PLEKHO2, P2RY13, FCGR1A,
TOLLIP, NACC2, APOBR, STEAP4, PTPRJ, GNAI2, ATG16L2, LRP10, SEC14L1, SSH2, EVI2B, GAS7, SLC12A6, IL6R, SLC15A3, LRP1, LYN, CLEC4E, DENND5A, TLR1, ADGRG3, MYO9B, MVP, ASAH1, ARHGAP27,
IGSF6, PREX1, FMNL1, RIPOR2, TMEM127, LRRK2, YPEL3, LILRA6, LITAF, CEBPB, ABR, TCIRG1, SPI1, LIMK2, GRINA, RNF149, SLC43A2, DNAJC5, PILRA, TNFRSF10C, NCF2, XPO6, IL13RA1, SIGLEC5, TNFRSF1B,
NADK, TLR2, CFLAR, ALOX5, SMAP2, CLIP2, AQP9, PLXNC1, CSF3R, NAMPT, RASSF2, NLRC4, ARHGEF11, IFNGR2, LILRB3, LAMP1, MYO1F, ARHGEF10L, RXRA, MMP25, STK40, SLC6A6, DENND3, VNN2, ACSL1
